Organism: Homo sapiens
Source: Gene Ontology annotations
Aspect: molecular function
Evidence codes: IBA biological aspect of ancestor; IDA direct assay; IEA electronic annotation; IMP mutant phenotype; ISS sequence or structural similarity; NAS non-traceable author statement; TAS traceable author statement

Genes annotated directly (26):
- FGF12 (fibroblast growth factor 12): enables, IBA; ISS PMID:12401812
- SGK1 (serum/glucocorticoid regulated kinase 1): enables, TAS PMID:20530112; IEA
- FXYD4 (FXYD domain containing ion transport regulator 4): enables, ISS; IBA
- FGF13 (fibroblast growth factor 13): enables, IDA PMID:15282281; IDA PMID:36696443; IBA; IEA; 1 more
- TMEM168 (transmembrane protein 168): enables, IMP PMID:32175648
- YWHAH (tyrosine 3-monooxygenase/tryptophan 5-monooxygenase activation protein eta): enables, IDA (has input SCN5A) PMID:16728661
- GPD1L (glycerol-3-phosphate dehydrogenase 1 like): enables, IMP PMID:17967977; IMP (has input SCN5A; part of regulation of ventricular cardiac muscle cell membrane depolarization) PMID:19666841
- SGK3 (serum/glucocorticoid regulated kinase family member 3): enables, TAS PMID:16460280; IEA
- GLRX (glutaredoxin): enables, IDA (has input ATP1B1) PMID:19542013
- RANGRF (RAN guanine nucleotide release factor): enables, IDA (has input SCN5A) PMID:18184654; IMP PMID:23420830; IBA; IEA
- SCLT1: enables, IEA
- PTPN3 (protein tyrosine phosphatase non-receptor type 3): enables, IDA (has input SCN5A) PMID:16930557
- SCN4B: enables, IDA (has input SCN5A; part of positive regulation of sodium ion transport; occurs in voltage-gated sodium channel complex; part of regulation of ventricular cardiac muscle cell membrane repolarization; has input SCN5A) PMID:17592081; IDA PMID:24297919; IBA
- CAV3 (caveolin 3): enables, IDA (has input SCN5A) PMID:17060380; IMP PMID:17275750
- SCN2B: enables, IDA (has input SCN5A; part of regulation of atrial cardiac muscle cell membrane depolarization; has input SCN5A; part of cardiac muscle cell action potential involved in contraction; has input SCN5A) PMID:19808477; IBA; IEA
- ANK3 (ankyrin 3): enables, ISS (has input SCN5A; part of positive regulation of membrane depolarization during cardiac muscle cell action potential; part of positive regulation of sodium ion transport; has input SCN5A; occurs in cardiac muscle cell)
- SGK2 (serum/glucocorticoid regulated kinase 2): enables, NAS PMID:12632189; TAS PMID:16460280; IEA
- SCN3B: enables, IMP (has input SCN5A; occurs in voltage-gated sodium channel complex; part of positive regulation of sodium ion transport; part of cardiac muscle contraction; has input SCN5A) PMID:20042427; IDA PMID:20226894; IMP (part of regulation of atrial cardiac muscle cell membrane depolarization; part of regulation of heart rate by cardiac conduction; part of membrane depolarization during cardiac muscle cell action potential; part of atrial cardiac muscle cell action potential) PMID:21051419; IEA
- AGT (angiotensinogen): enables, IMP (occurs in cardiac muscle cell) PMID:15803439; IMP (occurs in cardiac muscle cell) PMID:17703433
- FXYD2 (FXYD domain containing ion transport regulator 2): enables, IBA; IEA
- SNTA1 (syntrophin alpha 1): enables, IMP (has input SCN5A) PMID:18591664; IBA
- TMPRSS3 (transmembrane serine protease 3): enables, IDA PMID:12393794
- NEDD4L (NEDD4 like E3 ubiquitin protein ligase): enables, IDA PMID:11244092
- FXYD1 (FXYD domain containing ion transport regulator 1): enables, ISS (occurs in heart); IBA; IEA
- SCN1B: enables, IDA PMID:14622265; IDA (has input SCN2A) PMID:14622265; IDA (has input SCN5A; part of membrane depolarization during Purkinje myocyte cell action potential) PMID:18464934; IDA PMID:19710327; 4 more
- FXYD5 (FXYD domain containing ion transport regulator 5): enables, IDA PMID:18263667; IBA; IEA

Genes annotated directly: enables, ISS (4):
- ATP2B4 (ATPase plasma membrane Ca2+ transporting 4)
- GPLD1 (glycosylphosphatidylinositol specific phospholipase D1)
- NOS1 (nitric oxide synthase 1)
- PKP2 (plakophilin 2)

Genes annotated directly: enables, IBA (6):
- FXYD7 (FXYD domain containing ion transport regulator 7)
- FXYD6 (FXYD domain containing ion transport regulator 6)
- FGF14 (fibroblast growth factor 14)
- FXYD3 (FXYD domain containing ion transport regulator 3)
- FXYD6P3 (FXYD domain containing ion transport regulator 6 pseudogene 3)
- FGF11 (fibroblast growth factor 11)

Shown not to apply (1):
- SCN1B : enables, IDA PMID:14622265

Further genes annotated to more specific terms (5):
- CAMK2D (calcium/calmodulin dependent protein kinase II delta)
- COMMD1 (copper metabolism domain containing 1)
- DDI2 (DDI proteasomal shuttling factor 2)
- NEDD4 (NEDD4 E3 ubiquitin protein ligase)
- PCSK9 (proprotein convertase subtilisin/kexin type 9)

GO term: sodium channel regulator activity
Binds to and modulates the activity of a sodium channel.
Identifier: GO:0017080
Parent terms: is a ion channel regulator activity
Child terms with annotated genes: sodium channel inhibitor activity (8)
